Organism: Homo sapiens
Source: Harmonizome dataset GO Biological Process Annotations
Set type: biological process
Association: gene-biological process associations from curated gene annotations
Measurement: association by literature curation

Genes (9):
- B4GALT1 (beta-1,4-galactosyltransferase 1)
- BAX (BCL2 associated X, apoptosis regulator)
- BMP7 (bone morphogenetic protein 7)
- FOXC1 (forkhead box C1)
- FOXC2 (forkhead box C2)
- HNF1B (HNF1 homeobox B)
- PAX2 (paired box 2)
- PAX8 (paired box 8)
- VDR (vitamin D receptor)

Gene list: regulation of apoptotic process involved in morphogenesis
Any process that modulates the frequency, rate or extent of apoptotic process involved in morphogenesis. (Gene Ontology, GO_1902337)
Link: http://amigo.geneontology.org/amigo/term/GO:1902337
